Transcription factor: HB40 (AT4G36740) (part 4 of 6)
Species: Arabidopsis thaliana
Database: AGRIS AtRegNet

DAP-seq targets, PMID 27203113, continued:
AT4G09012, AT4G09040, AT4G09060, AT4G09070, AT4G09090, AT4G09100, AT4G09120, AT4G09130, AT4G09150, AT4G09160, AT4G09170, AT4G09190, AT4G09316, AT4G09450, AT4G09500, AT4G09560, AT4G09565, AT4G09620, AT4G09625, AT4G09630, AT4G09644, AT4G09647, AT4G09649, AT4G09670, AT4G09760,
AT4G09790, AT4G09810, AT4G09860, AT4G09870, AT4G09875, AT4G09880, AT4G09890, AT4G09930, AT4G09950, AT4G09970, AT4G09987, AT4G10010, AT4G10030, AT4G10050, AT4G10070, AT4G10080, AT4G10112, AT4G10150, AT4G10160, AT4G10210, AT4G10220, AT4G10230, AT4G10280, AT4G10290, AT4G10300,
AT4G10320, AT4G10330, AT4G10370, AT4G10390, AT4G10465, AT4G10470, AT4G10480, AT4G10490, AT4G10507, AT4G10520, AT4G10530, AT4G10550, AT4G10603, AT4G10620, AT4G10630, AT4G10655, AT4G10695, AT4G10700, AT4G10720, AT4G10810, AT4G10860, AT4G10870, AT4G10890, AT4G10895, AT4G10910,
AT4G10940, AT4G10970, AT4G10990, AT4G11000, AT4G11020, AT4G11030, AT4G11040, AT4G11170, AT4G11175, AT4G11190, AT4G11200, AT4G11211, AT4G11213, AT4G11290, AT4G11300, AT4G11310, AT4G11320, AT4G11340, AT4G11350, AT4G11393, AT4G11410, AT4G11430, AT4G11500, AT4G11540, AT4G11550,
AT4G11610, AT4G11630, AT4G11642, AT4G11655, AT4G11670, AT4G11710, AT4G11745, AT4G11770, AT4G11790, AT4G11800, AT4G11810, AT4G11870, AT4G11876, AT4G11910, AT4G11950, AT4G11970, AT4G11990, AT4G12050, AT4G12060, AT4G12065, AT4G12090, AT4G12100, AT4G12140, AT4G12210, AT4G12260,
AT4G12270, AT4G12290, AT4G12360, AT4G12410, AT4G12432, AT4G12450, AT4G12490, AT4G12520, AT4G12530, AT4G12545, AT4G12580, AT4G12590, AT4G12640, AT4G12670, AT4G12680, AT4G12740, AT4G12770, AT4G12820, AT4G12870, AT4G12915, AT4G12917, AT4G12930, AT4G12950, AT4G12980, AT4G12990,
AT4G13010, AT4G13030, AT4G13040, AT4G13110, AT4G13190, AT4G13200, AT4G13215, AT4G13220, AT4G13230, AT4G13245, AT4G13263, AT4G13264, AT4G13266, AT4G13360, AT4G13400, AT4G13442, AT4G13455, AT4G13470, AT4G13490, AT4G13505, AT4G13540, AT4G13600, AT4G13620, AT4G13680, AT4G13690,
AT4G13710, AT4G13760, AT4G13780, AT4G13790, AT4G13840, AT4G13955, AT4G13968, AT4G13992, AT4G14000, AT4G14020, AT4G14050, AT4G14060, AT4G14165, AT4G14190, AT4G14240, AT4G14251, AT4G14270, AT4G14290, AT4G14330, AT4G14350, AT4G14358, AT4G14368, AT4G14380, AT4G14470, AT4G14500,
AT4G14548, AT4G14615, AT4G14620, AT4G14622, AT4G14650, AT4G14695, AT4G14720, AT4G14730, AT4G14746, AT4G14780, AT4G14819, AT4G14820, AT4G14900, AT4G14920, AT4G14930, AT4G14970, AT4G14980, AT4G14990, AT4G15000, AT4G15010, AT4G15030, AT4G15050, AT4G15053, AT4G15056, AT4G15060,
AT4G15080, AT4G15140, AT4G15150, AT4G15160, AT4G15242, AT4G15270, AT4G15390, AT4G15430, AT4G15460, AT4G15470, AT4G15520, AT4G15563, AT4G15590, AT4G15610, AT4G15620, AT4G15660, AT4G15670, AT4G15690, AT4G15700, AT4G15710, AT4G15715, AT4G15720, AT4G15730, AT4G15740, AT4G15750,
AT4G15755, AT4G15765, AT4G15953, AT4G15960, AT4G15970, AT4G15975, AT4G15990, AT4G16000, AT4G16024, AT4G16040, AT4G16060, AT4G16070, AT4G16090, AT4G16140, AT4G16146, AT4G16150, AT4G16165, AT4G16190, AT4G16195, AT4G16200, AT4G16220, AT4G16240, AT4G16267, AT4G16270, AT4G16330,
AT4G16360, AT4G16380, AT4G16410, AT4G16430, AT4G16442, AT4G16444, AT4G16447, AT4G16450, AT4G16460, AT4G16475, AT4G16490, AT4G16500, AT4G16530, AT4G16550, AT4G16560, AT4G16563, AT4G16610, AT4G16630, AT4G16640, AT4G16650, AT4G16670, AT4G16745, AT4G16748, AT4G16765, AT4G16770,
AT4G16800, AT4G16810, AT4G16830, AT4G16835, AT4G16915, AT4G16935, AT4G16970, AT4G16980, AT4G17000, AT4G17010, AT4G17020, AT4G17070, AT4G17080, AT4G17085, AT4G17215, AT4G17260, AT4G17280, AT4G17310, AT4G17350, AT4G17410, AT4G17440, AT4G17453, AT4G17470, AT4G17486, AT4G17505,
AT4G17580, AT4G17585, AT4G17590, AT4G17612, AT4G17660, AT4G17670, AT4G17680, AT4G17700, AT4G17718, AT4G17765, AT4G17790, AT4G17800, AT4G17810, AT4G17840, AT4G17850, AT4G17860, AT4G17900, AT4G17930, AT4G17960, AT4G17975, AT4G17998, AT4G18000, AT4G18030, AT4G18180, AT4G18205,
AT4G18250, AT4G18260, AT4G18280, AT4G18282, AT4G18335, AT4G18340, AT4G18372, AT4G18375, AT4G18380, AT4G18395, AT4G18425, AT4G18440, AT4G18500, AT4G18530, AT4G18540, AT4G18570, AT4G18580, AT4G18630, AT4G18650, AT4G18670, AT4G18680, AT4G18815, AT4G18823, AT4G18840, AT4G18850,
AT4G18900, AT4G18905, AT4G18940, AT4G18950, AT4G18975, AT4G19010, AT4G19050, AT4G19095, AT4G19110, AT4G19112, AT4G19140, AT4G19150, AT4G19160, AT4G19190, AT4G19220, AT4G19239, AT4G19370, AT4G19380, AT4G19400, AT4G19410, AT4G19420, AT4G19430, AT4G19440, AT4G19450, AT4G19460,
AT4G19500, AT4G19510, AT4G19520, AT4G19530, AT4G19633, AT4G19670, AT4G19720, AT4G19730, AT4G19740, AT4G19750, AT4G19760, AT4G19770, AT4G19780, AT4G19800, AT4G19860, AT4G19920, AT4G19925, AT4G19930, AT4G19970, AT4G19980, AT4G20000, AT4G20006, AT4G20030, AT4G20080, AT4G20150,
AT4G20180, AT4G20200, AT4G20210, AT4G20220, AT4G20230, AT4G20250, AT4G20310, AT4G20320, AT4G20325, AT4G20330, AT4G20362, AT4G20390, AT4G20470, AT4G20730, AT4G20790, AT4G20810, AT4G20820, AT4G20840, AT4G20920, AT4G20930, AT4G21140, AT4G21213, AT4G21215, AT4G21216, AT4G21260,
AT4G21323, AT4G21360, AT4G21363, AT4G21437, AT4G21445, AT4G21500, AT4G21520, AT4G21570, AT4G21580, AT4G21620, AT4G21630, AT4G21640, AT4G21650, AT4G21705, AT4G21720, AT4G21740, AT4G21745, AT4G21895, AT4G21902, AT4G21903, AT4G21910, AT4G21920, AT4G21930, AT4G21950, AT4G21970,
AT4G22020, AT4G22050, AT4G22060, AT4G22066, AT4G22120, AT4G22170, AT4G22190, AT4G22212, AT4G22214, AT4G22233, AT4G22285, AT4G22290, AT4G22320, AT4G22380, AT4G22400, AT4G22440, AT4G22450, AT4G22460, AT4G22485, AT4G22513, AT4G22545, AT4G22560, AT4G22580, AT4G22592, AT4G22610,
AT4G22620, AT4G22630, AT4G22650, AT4G22730, AT4G22750, AT4G22760, AT4G22770, AT4G22785, AT4G22790, AT4G22800, AT4G22810, AT4G22820, AT4G22830, AT4G22860, AT4G22870, AT4G22900, AT4G22940, AT4G22980, AT4G23000, AT4G23030, AT4G23050, AT4G23080, AT4G23090, AT4G23103, AT4G23120,
AT4G23360, AT4G23364, AT4G23390, AT4G23420, AT4G23432, AT4G23490, AT4G23493, AT4G23500, AT4G23520, AT4G23540, AT4G23580, AT4G23590, AT4G23670, AT4G23680, AT4G23720, AT4G23730, AT4G23740, AT4G23760, AT4G23770, AT4G23870, AT4G23970, AT4G24015, AT4G24050, AT4G24060, AT4G24100,
AT4G24140, AT4G24275, AT4G24290, AT4G24300, AT4G24310, AT4G24350, AT4G24380, AT4G24420, AT4G24565, AT4G24644, AT4G24652, AT4G24760, AT4G24780, AT4G24790, AT4G24805, AT4G24830, AT4G24880, AT4G24910, AT4G24920, AT4G24930, AT4G24950, AT4G24970, AT4G24974, AT4G25020, AT4G25030,
AT4G25160, AT4G25170, AT4G25250, AT4G25300, AT4G25310, AT4G25400, AT4G25410, AT4G25433, AT4G25550, AT4G25610, AT4G25620, AT4G25680, AT4G25690, AT4G25719, AT4G25740, AT4G25780, AT4G25830, AT4G25845, AT4G25900, AT4G25920, AT4G26060, AT4G26120, AT4G26130, AT4G26190, AT4G26210,
AT4G26255, AT4G26280, AT4G26288, AT4G26340, AT4G26350, AT4G26380, AT4G26390, AT4G26450, AT4G26470, AT4G26480, AT4G26483, AT4G26485, AT4G26540, AT4G26630, AT4G26650, AT4G26660, AT4G26710, AT4G26770, AT4G26810, AT4G26870, AT4G26880, AT4G26910, AT4G26990, AT4G27020, AT4G27052,
AT4G27090, AT4G27190, AT4G27240, AT4G27250, AT4G27270, AT4G27300, AT4G27340, AT4G27360, AT4G27415, AT4G27450, AT4G27480, AT4G27595, AT4G27640, AT4G27652, AT4G27657, AT4G27660, AT4G27740, AT4G27810, AT4G27840, AT4G27850, AT4G27870, AT4G27900, AT4G27930, AT4G28080, AT4G28085,
AT4G28240, AT4G28260, AT4G28300, AT4G28330, AT4G28350, AT4G28362, AT4G28370, AT4G28410, AT4G28430, AT4G28440, AT4G28450, AT4G28460, AT4G28650, AT4G28690, AT4G28703, AT4G28740, AT4G28770, AT4G28780, AT4G28830, AT4G28840, AT4G28890, AT4G28940, AT4G28970, AT4G29030, AT4G29035,
AT4G29070, AT4G29090, AT4G29100, AT4G29103, AT4G29200, AT4G29240, AT4G29250, AT4G29260, AT4G29270, AT4G29276, AT4G29281, AT4G29310, AT4G29440, AT4G29580, AT4G29610, AT4G29620, AT4G29630, AT4G29640, AT4G29654, AT4G29680, AT4G29690, AT4G29700, AT4G29710, AT4G29735, AT4G29750,
AT4G29770, AT4G29870, AT4G29890, AT4G29905, AT4G29920, AT4G29930, AT4G29950, AT4G29960, AT4G30010, AT4G30020, AT4G30030, AT4G30060, AT4G30072, AT4G30090, AT4G30097, AT4G30150, AT4G30170, AT4G30180, AT4G30230, AT4G30240, AT4G30250, AT4G30260, AT4G30320, AT4G30350, AT4G30370,
AT4G30400, AT4G30410, AT4G30450, AT4G30460, AT4G30470, AT4G30600, AT4G30620, AT4G30662, AT4G30670, AT4G30690, AT4G30740, AT4G30750, AT4G30760, AT4G30770, AT4G30790, AT4G30825, AT4G30880, AT4G30910, AT4G30970, AT4G30975, AT4G30990, AT4G31010, AT4G31030, AT4G31080, AT4G31115,
AT4G31130, AT4G31230, AT4G31320, AT4G31340, AT4G31351, AT4G31470, AT4G31510, AT4G31570, AT4G31620, AT4G31630, AT4G31650, AT4G31680, AT4G31740, AT4G31790, AT4G31810, AT4G31860, AT4G31875, AT4G31930, AT4G32000, AT4G32020, AT4G32030, AT4G32090, AT4G32100, AT4G32105, AT4G32110,
AT4G32160, AT4G32175, AT4G32240, AT4G32265, AT4G32285, AT4G32290, AT4G32295, AT4G32330, AT4G32340, AT4G32370, AT4G32375, AT4G32378, AT4G32390, AT4G32460, AT4G32475, AT4G32480, AT4G32510, AT4G32560, AT4G32600, AT4G32640, AT4G32670, AT4G32700, AT4G32750, AT4G32760, AT4G32765,
AT4G32780, AT4G32785, AT4G32790, AT4G32800, AT4G32860, AT4G32900, AT4G32915, AT4G32920, AT4G32924, AT4G32950, AT4G32970, AT4G32990, AT4G33040, AT4G33070, AT4G33120, AT4G33150, AT4G33160, AT4G33180, AT4G33290, AT4G33355, AT4G33380, AT4G33420, AT4G33500, AT4G33550, AT4G33620,
AT4G33660, AT4G33720, AT4G33730, AT4G33740, AT4G33770, AT4G33780, AT4G33800, AT4G33830, AT4G33865, AT4G33870, AT4G33890, AT4G33905, AT4G33960, AT4G33980, AT4G33985, AT4G34035, AT4G34090, AT4G34170, AT4G34220, AT4G34265, AT4G34320, AT4G34330, AT4G34360, AT4G34380, AT4G34400,
AT4G34415, AT4G34420, AT4G34480, AT4G34500, AT4G34540, AT4G34560, AT4G34588, AT4G34600, AT4G34660, AT4G34670, AT4G34690, AT4G34760, AT4G34770, AT4G34780, AT4G34790, AT4G34800, AT4G34810, AT4G34960, AT4G34975, AT4G35025, AT4G35030, AT4G35070, AT4G35080, AT4G35130, AT4G35150,
AT4G35160, AT4G35240, AT4G35263, AT4G35270, AT4G35380, AT4G35400, AT4G35410, AT4G35519, AT4G35530, AT4G35610, AT4G35660, AT4G35670, AT4G35690, AT4G35710, AT4G35750, AT4G35785, AT4G35850, AT4G35905, AT4G35987, AT4G36000, AT4G36090, AT4G36100, AT4G36170, AT4G36197, AT4G36210,
AT4G36230, AT4G36245, AT4G36268, AT4G36370, AT4G36420, AT4G36430, AT4G36460, AT4G36500, AT4G36520, AT4G36530, AT4G36550, AT4G36580, AT4G36590, AT4G36600, AT4G36610, AT4G36640, AT4G36700, AT4G36750, AT4G36790, AT4G36840, AT4G36850, AT4G36860, AT4G36925, AT4G36945, AT4G36960,
AT4G36970, AT4G36980, AT4G36988, AT4G37020, AT4G37080, AT4G37090, AT4G37100, AT4G37175, AT4G37180, AT4G37235, AT4G37240, AT4G37250, AT4G37280, AT4G37290, AT4G37380, AT4G37432, AT4G37510, AT4G37520, AT4G37530, AT4G37550, AT4G37553, AT4G37570, AT4G37620, AT4G37660, AT4G37690,
AT4G37700, AT4G37705, AT4G37810, AT4G37820, AT4G37850, AT4G37860, AT4G37895, AT4G37950, AT4G38030, AT4G38040, AT4G38052, AT4G38080, AT4G38215, AT4G38225, AT4G38340, AT4G38520, AT4G38540, AT4G38550, AT4G38660, AT4G38690, AT4G38700, AT4G38760, AT4G38860, AT4G38900, AT4G38940,
AT4G38980, AT4G39020, AT4G39040, AT4G39050, AT4G39060, AT4G39130, AT4G39140, AT4G39170, AT4G39190, AT4G39195, AT4G39270, AT4G39345, AT4G39361, AT4G39380, AT4G39404, AT4G39420, AT4G39470, AT4G39580, AT4G39600, AT4G39672, AT4G39700, AT4G39720, AT4G39753, AT4G39760, AT4G39780,
AT4G39795, AT4G39810, AT4G39830, AT4G39840, AT4G39860, AT4G39900, AT4G39955, AT4G39970, AT4G39985, AT4G40000, AT4G40011, AT4G40050, AT4G40085, AT5G01015, AT5G01030, AT5G01070, AT5G01075, AT5G01090, AT5G01110, AT5G01170, AT5G01200, AT5G01210, AT5G01215, AT5G01230, AT5G01250,
AT5G01260, AT5G01280, AT5G01300, AT5G01320, AT5G01365, AT5G01380, AT5G01390, AT5G01445, AT5G01660, AT5G01710, AT5G01712, AT5G01720, AT5G01734, AT5G01740, AT5G01750, AT5G01760, AT5G01780, AT5G01800, AT5G01849, AT5G01870, AT5G01881, AT5G01890, AT5G02000, AT5G02025, AT5G02050,
AT5G02070, AT5G02080, AT5G02090, AT5G02170, AT5G02180, AT5G02220, AT5G02230, AT5G02240, AT5G02330, AT5G02340, AT5G02350, AT5G02370, AT5G02420, AT5G02430, AT5G02440, AT5G02450, AT5G02460, AT5G02480, AT5G02530, AT5G02540, AT5G02550, AT5G02580, AT5G02590, AT5G02615, AT5G02640,
AT5G02650, AT5G02690, AT5G02740, AT5G02830, AT5G02860, AT5G02890, AT5G02930, AT5G02990, AT5G03010, AT5G03090, AT5G03110, AT5G03120, AT5G03130, AT5G03140, AT5G03220, AT5G03310, AT5G03320, AT5G03330, AT5G03345, AT5G03370, AT5G03400, AT5G03430, AT5G03435, AT5G03450, AT5G03500,
AT5G03510, AT5G03545, AT5G03550, AT5G03610, AT5G03640, AT5G03660, AT5G03668, AT5G03700, AT5G03750, AT5G03795, AT5G03830, AT5G03870, AT5G03880, AT5G03890, AT5G03900, AT5G03905, AT5G03930, AT5G03990, AT5G03995, AT5G04020, AT5G04045, AT5G04080, AT5G04090, AT5G04120, AT5G04160,
AT5G04250, AT5G04267, AT5G04270, AT5G04310, AT5G04347, AT5G04350, AT5G04386, AT5G04440, AT5G04460, AT5G04480, AT5G04500, AT5G04520, AT5G04680, AT5G04760, AT5G04780, AT5G04810, AT5G04830, AT5G04853, AT5G04860, AT5G04910, AT5G04920, AT5G04960, AT5G04970, AT5G05020, AT5G05050,
AT5G05060, AT5G05070, AT5G05090, AT5G05120, AT5G05130, AT5G05140, AT5G05180, AT5G05190, AT5G05230, AT5G05250, AT5G05280, AT5G05282, AT5G05300, AT5G05310, AT5G05330, AT5G05350, AT5G05360, AT5G05370, AT5G05450, AT5G05570, AT5G05598, AT5G05650, AT5G05657, AT5G05750, AT5G05790,
AT5G05800, AT5G05830, AT5G05840, AT5G05890, AT5G05945, AT5G06050, AT5G06060, AT5G06120, AT5G06125, AT5G06210, AT5G06260, AT5G06270, AT5G06278, AT5G06280, AT5G06330, AT5G06370, AT5G06380, AT5G06400, AT5G06490, AT5G06520, AT5G06540, AT5G06550, AT5G06560, AT5G06570, AT5G06610,
AT5G06660, AT5G06730, AT5G06740, AT5G06750, AT5G06770, AT5G06800, AT5G06890, AT5G06990, AT5G07020, AT5G07030, AT5G07150, AT5G07152, AT5G07170, AT5G07215, AT5G07225, AT5G07310, AT5G07315, AT5G07322, AT5G07400, AT5G07410, AT5G07420, AT5G07430, AT5G07571, AT5G07580, AT5G07590,
AT5G07640, AT5G07650, AT5G07670, AT5G07675, AT5G07685, AT5G07710, AT5G07730, AT5G07770, AT5G07800, AT5G07810, AT5G07820, AT5G07860, AT5G07870, AT5G07910, AT5G07940, AT5G07970, AT5G07980, AT5G08010, AT5G08060, AT5G08075, AT5G08180, AT5G08200, AT5G08220, AT5G08240, AT5G08250,
AT5G08270, AT5G08315, AT5G08360, AT5G08390, AT5G08391, AT5G08440, AT5G08450, AT5G08505, AT5G08510, AT5G08520, AT5G08560, AT5G08565, AT5G08570, AT5G08580, AT5G08630, AT5G08650, AT5G08760, AT5G09310, AT5G09340, AT5G09345, AT5G09430, AT5G09445, AT5G09460, AT5G09461, AT5G09462,
AT5G09463, AT5G09480, AT5G09490, AT5G09620, AT5G09780, AT5G09820, AT5G09850, AT5G09880, AT5G09910, AT5G09960, AT5G09975, AT5G10020, AT5G10070, AT5G10110, AT5G10160, AT5G10190, AT5G10210, AT5G10310, AT5G10340, AT5G10350, AT5G10410, AT5G10420, AT5G10504, AT5G10540, AT5G10560,
AT5G10570, AT5G10590, AT5G10625, AT5G10730, AT5G10750, AT5G10770, AT5G10780, AT5G10800, AT5G10890, AT5G10946, AT5G10950, AT5G10960, AT5G10970, AT5G10990, AT5G11000, AT5G11010, AT5G11070, AT5G11080, AT5G11090, AT5G11225, AT5G11242, AT5G11310, AT5G11325, AT5G11460, AT5G11475,
AT5G11550, AT5G11570, AT5G11580, AT5G11600, AT5G11610, AT5G11640, AT5G11660, AT5G11680, AT5G11830, AT5G11910, AT5G11930, AT5G11940, AT5G12000, AT5G12010, AT5G12040, AT5G12043, AT5G12060, AT5G12070, AT5G12120, AT5G12150, AT5G12220, AT5G12240, AT5G12270, AT5G12323, AT5G12350,
AT5G12360, AT5G12880, AT5G12900, AT5G12910, AT5G12920, AT5G12940, AT5G12950, AT5G12980, AT5G13070, AT5G13090, AT5G13100, AT5G13140, AT5G13181, AT5G13240, AT5G13250, AT5G13260, AT5G13500, AT5G13548, AT5G13560, AT5G13590, AT5G13610, AT5G13660, AT5G13760, AT5G13917, AT5G13940,
AT5G13950, AT5G13970, AT5G13980, AT5G14011, AT5G14035, AT5G14090, AT5G14105, AT5G14110, AT5G14160, AT5G14230, AT5G14280, AT5G14330, AT5G14350, AT5G14360, AT5G14410, AT5G14460, AT5G14480, AT5G14500, AT5G14510, AT5G14520, AT5G14700, AT5G14710, AT5G14720, AT5G14730, AT5G14790,
AT5G14840, AT5G14850, AT5G14890, AT5G14920, AT5G14940, AT5G15010, AT5G15040, AT5G15070, AT5G15120, AT5G15140, AT5G15175, AT5G15180, AT5G15190, AT5G15200, AT5G15240, AT5G15260, AT5G15265, AT5G15320, AT5G15360, AT5G15390, AT5G15400, AT5G15480, AT5G15546, AT5G15570, AT5G15660,
AT5G15670, AT5G15680, AT5G15710, AT5G15750, AT5G15780, AT5G15790, AT5G15815, AT5G15820, AT5G15880, AT5G15948, AT5G15990, AT5G15995, AT5G16030, AT5G16090, AT5G16100, AT5G16110, AT5G16160, AT5G16200, AT5G16220, AT5G16250, AT5G16340, AT5G16460, AT5G16470, AT5G16520, AT5G16567,
AT5G16590, AT5G16610, AT5G16640, AT5G16700, AT5G16720, AT5G16730, AT5G16740, AT5G16880, AT5G16890, AT5G16900, AT5G16920, AT5G16930, AT5G16960, AT5G17000, AT5G17010, AT5G17040, AT5G17090, AT5G17140, AT5G17160, AT5G17190, AT5G17200, AT5G17250, AT5G17340, AT5G17350, AT5G17360,
AT5G17370, AT5G17380, AT5G17460, AT5G17500, AT5G17510, AT5G17530, AT5G17560, AT5G17570, AT5G17610, AT5G17630, AT5G17650, AT5G17700, AT5G17720, AT5G17740, AT5G17795, AT5G17820, AT5G17830, AT5G17840, AT5G17850, AT5G17900, AT5G17960, AT5G18085, AT5G18130, AT5G18140, AT5G18150,
AT5G18230, AT5G18260, AT5G18310, AT5G18362, AT5G18403, AT5G18404, AT5G18420, AT5G18430, AT5G18450, AT5G18460, AT5G18490, AT5G18500, AT5G18550, AT5G18590, AT5G18610, AT5G18633, AT5G18650, AT5G18700, AT5G18750, AT5G18800, AT5G18840, AT5G18900, AT5G18940, AT5G18980, AT5G18990,
AT5G19015, AT5G19030, AT5G19050, AT5G19090, AT5G19095, AT5G19100, AT5G19110, AT5G19130, AT5G19150, AT5G19170, AT5G19175, AT5G19230, AT5G19240, AT5G19250, AT5G19257, AT5G19270, AT5G19340, AT5G19350, AT5G19390, AT5G19440, AT5G19473, AT5G19480, AT5G19500, AT5G19580, AT5G19590,
AT5G19640, AT5G19700, AT5G19710, AT5G19740, AT5G19750, AT5G19875, AT5G19890, AT5G19970, AT5G20030, AT5G20060, AT5G20110, AT5G20165, AT5G20181, AT5G20225, AT5G20260, AT5G20440, AT5G20447, AT5G20550, AT5G20580, AT5G20640, AT5G20660, AT5G20670, AT5G20700, AT5G20736, AT5G20740,
AT5G20750, AT5G20820, AT5G20840, AT5G20860, AT5G20870, AT5G20885, AT5G20950, AT5G20970, AT5G21020, AT5G21030, AT5G21080, AT5G21090, AT5G21100, AT5G21105, AT5G21110, AT5G21280, AT5G21378, AT5G21535, AT5G21940, AT5G21950, AT5G21970, AT5G22020, AT5G22080, AT5G22090, AT5G22100,
AT5G22160, AT5G22190, AT5G22200, AT5G22210, AT5G22270, AT5G22310, AT5G22315, AT5G22390, AT5G22430, AT5G22440, AT5G22460, AT5G22490, AT5G22560, AT5G22580, AT5G22600, AT5G22608, AT5G22620, AT5G22690, AT5G22760, AT5G22780, AT5G22791, AT5G22794, AT5G22810, AT5G22860, AT5G22870,
AT5G22890, AT5G22920, AT5G22930, AT5G22960, AT5G22990, AT5G23027, AT5G23100, AT5G23110, AT5G23155, AT5G23180, AT5G23212, AT5G23235, AT5G23250, AT5G23370, AT5G23380, AT5G23400, AT5G23430, AT5G23460, AT5G23490, AT5G23520, AT5G23540, AT5G23575, AT5G23600, AT5G23610, AT5G23640,
AT5G23650, AT5G23665, AT5G23690, AT5G23700, AT5G23710, AT5G23750, AT5G23820, AT5G23840, AT5G23870, AT5G23900, AT5G23970, AT5G23989, AT5G24000, AT5G24010, AT5G24040, AT5G24060, AT5G24070, AT5G24130, AT5G24155, AT5G24165, AT5G24180, AT5G24206, AT5G24220, AT5G24230, AT5G24240,
AT5G24260, AT5G24320, AT5G24370, AT5G24430, AT5G24480, AT5G24510, AT5G24570, AT5G24580, AT5G24600, AT5G24610, AT5G24650, AT5G24680, AT5G24690, AT5G24735, AT5G24740, AT5G24760, AT5G24790, AT5G24820, AT5G24840, AT5G24870, AT5G24879, AT5G24880, AT5G24890, AT5G24915, AT5G25000,
AT5G25102, AT5G25170, AT5G25210, AT5G25240, AT5G25265, AT5G25270, AT5G25280, AT5G25290, AT5G25305, AT5G25310, AT5G25340, AT5G25360, AT5G25400, AT5G25410, AT5G25415, AT5G25420, AT5G25422, AT5G25430, AT5G25451, AT5G25470, AT5G25500, AT5G25530, AT5G25590, AT5G25615, AT5G25625,
AT5G25640, AT5G25800, AT5G25820, AT5G25840, AT5G25850, AT5G25920, AT5G25930, AT5G25940, AT5G25955, AT5G25960, AT5G25990, AT5G26010, AT5G26015, AT5G26020, AT5G26080, AT5G26090, AT5G26100, AT5G26130, AT5G26146, AT5G26160, AT5G26200, AT5G26220, AT5G26250, AT5G26260, AT5G26270,
AT5G26280, AT5G26286, AT5G26290, AT5G26300, AT5G26582, AT5G26590, AT5G26600, AT5G26610, AT5G26617, AT5G26620, AT5G26622, AT5G26630, AT5G26640, AT5G26670, AT5G26673, AT5G26680, AT5G26692, AT5G26730, AT5G26740, AT5G26770, AT5G26805, AT5G26810, AT5G26830, AT5G26848, AT5G26970,
AT5G27095, AT5G27160, AT5G27230, AT5G27238, AT5G27280, AT5G27330, AT5G27340, AT5G27345, AT5G27370, AT5G27395, AT5G27400, AT5G27430, AT5G27460, AT5G27495, AT5G27530, AT5G27603, AT5G27606, AT5G27690, AT5G27771, AT5G27810, AT5G27845, AT5G27850, AT5G27885, AT5G27889, AT5G27895,
AT5G27900, AT5G27905, AT5G27930, AT5G27945, AT5G27950, AT5G27967, AT5G27970, AT5G28000, AT5G28010, AT5G28040, AT5G28050, AT5G28052, AT5G28053, AT5G28056, AT5G28065, AT5G28067, AT5G28070, AT5G28073, AT5G28076, AT5G28090, AT5G28143, AT5G28150, AT5G28176, AT5G28180, AT5G28190,
AT5G28200, AT5G28235, AT5G28240, AT5G28250, AT5G28253, AT5G28260, AT5G28262, AT5G28266, AT5G28280, AT5G28285, AT5G28287, AT5G28295, AT5G28300, AT5G28310, AT5G28400, AT5G28405, AT5G28442, AT5G28463, AT5G28465, AT5G28468, AT5G28469, AT5G28470, AT5G28480, AT5G28487, AT5G28491,
AT5G28523, AT5G28524, AT5G28525, AT5G28535, AT5G28545, AT5G28550, AT5G28560, AT5G28580, AT5G28600, AT5G28605, AT5G28610, AT5G28620, AT5G28622, AT5G28623, AT5G28630, AT5G28637, AT5G28641, AT5G28642, AT5G28660, AT5G28670, AT5G28671, AT5G28672, AT5G28673, AT5G28698, AT5G28700,
AT5G28712, AT5G28720, AT5G28730, AT5G28765, AT5G28785, AT5G28820, AT5G28821, AT5G28824, AT5G28830, AT5G28845, AT5G28885, AT5G28892, AT5G28894, AT5G28897, AT5G28910, AT5G28916, AT5G28920, AT5G28926, AT5G28927, AT5G28930, AT5G28935, AT5G28940, AT5G28960, AT5G28970, AT5G28980,
AT5G28996, AT5G29015, AT5G29020, AT5G29029, AT5G29031, AT5G29033, AT5G29040, AT5G29056, AT5G29560, AT5G29602, AT5G29613, AT5G29629, AT5G30123, AT5G30269, AT5G30380, AT5G30420, AT5G30440, AT5G30520, AT5G30584, AT5G30628, AT5G31355, AT5G31637, AT5G31787, AT5G31804, AT5G32037,
AT5G32060, AT5G32072, AT5G32267, AT5G32433, AT5G32440, AT5G32470, AT5G32522, AT5G32540, AT5G32569, AT5G32598, AT5G32610, AT5G32616, AT5G32619, AT5G32628, AT5G32630, AT5G32690, AT5G32800, AT5G32875, AT5G32900, AT5G32975, AT5G33070, AT5G33075, AT5G33100, AT5G33150, AT5G33175,
AT5G33250, AT5G33253, AT5G33270, AT5G33280, AT5G33300, AT5G33310, AT5G33315, AT5G33365, AT5G33370, AT5G33386, AT5G33387, AT5G33392, AT5G33393, AT5G33404, AT5G33406, AT5G33410, AT5G33415, AT5G33420, AT5G33428, AT5G33432, AT5G33436, AT5G33715, AT5G33806, AT5G34500, AT5G34560,
AT5G34790, AT5G34810, AT5G34820, AT5G34828, AT5G34832, AT5G34840, AT5G34847, AT5G34848, AT5G34849, AT5G34852, AT5G34868, AT5G34869, AT5G34871, AT5G34880, AT5G34920, AT5G34925, AT5G35023, AT5G35073, AT5G35111, AT5G35160, AT5G35180, AT5G35200, AT5G35240, AT5G35250, AT5G35260,
AT5G35280, AT5G35290, AT5G35331, AT5G35337, AT5G35340, AT5G35344, AT5G35348, AT5G35356, AT5G35370, AT5G35413, AT5G35416, AT5G35420, AT5G35425, AT5G35450, AT5G35460, AT5G35470, AT5G35480, AT5G35526, AT5G35540, AT5G35555, AT5G35560, AT5G35575, AT5G35580, AT5G35601, AT5G35603,
AT5G35605, AT5G35607, AT5G35610, AT5G35657, AT5G35688, AT5G35698, AT5G35710, AT5G35732, AT5G35735, AT5G35736, AT5G35738, AT5G35756, AT5G35775, AT5G35777, AT5G35780, AT5G35796, AT5G35798, AT5G35800, AT5G35802, AT5G35805, AT5G35810, AT5G35860, AT5G35890, AT5G35914, AT5G35915,
AT5G35918, AT5G35926, AT5G35932, AT5G35940, AT5G35945, AT5G35960, AT5G35970, AT5G35995, AT5G36002, AT5G36010, AT5G36015, AT5G36090, AT5G36130, AT5G36160, AT5G36200, AT5G36223, AT5G36226, AT5G36230, AT5G36240, AT5G36270, AT5G36296, AT5G36297, AT5G36900, AT5G36930, AT5G36937,
AT5G36980, AT5G37010, AT5G37017, AT5G37030, AT5G37070, AT5G37080, AT5G37120, AT5G37130, AT5G37145, AT5G37150, AT5G37175, AT5G37200, AT5G37310, AT5G37330, AT5G37351, AT5G37352, AT5G37360, AT5G37380, AT5G37442, AT5G37460, AT5G37470, AT5G37473, AT5G37474, AT5G37476, AT5G37478,
AT5G37520, AT5G37530, AT5G37540, AT5G37550, AT5G37560, AT5G37570, AT5G37610, AT5G37620, AT5G37730, AT5G37732, AT5G37740, AT5G37750, AT5G37790, AT5G37860, AT5G37870, AT5G37880, AT5G37930, AT5G37940, AT5G37950, AT5G37960, AT5G37970, AT5G37980, AT5G37990, AT5G38000, AT5G38005
